Organism: Drosophila melanogaster
Source: Gene Ontology annotations
Aspect: biological process
Evidence codes: IBA biological aspect of ancestor

Genes annotated directly (1):
- Parg (Poly(ADP-ribose) glycohydrolase): involved in, IBA

Further genes annotated to more specific terms (25):
- CG15771 (uncharacterized protein)
- Csas (CMP-sialic acid synthase)
- FucT6 (alpha1,6-fucosyltransferase)
- Gale (UDP-galactose 4'-epimerase)
- Galk (Galactokinase)
- Galt (Galactose-1-phosphate uridylyltransferase)
- Gfat1 (Glutamine:fructose-6-phosphate aminotransferase 1)
- Gfat2 (Glutamine:fructose-6-phosphate aminotransferase 2)
- Gmd (GDP-mannose 4,6-dehydratase)
- Gmer (GDP-4-keto-6-deoxy-D-mannose 3,5-epimerase/4-reductase)
- Gmppa (GDP-mannose pyrophosphorylase A)
- Gmppb (GDP-mannose pyrophosphorylase B)
- Gnpnat (Glucosamine-phosphate N-acetyltransferase)
- Hex-A (Hexokinase A)
- mmy (mummy)
- Mpi (Mannose phosphate isomerase)
- Nagk (N-acetylglucosamine kinase)
- NANS (N-acetylneuraminic acid synthase)
- nst (nesthocker)
- Oscillin (oscillin)
- Pmm2 (Phosphomannomutase type 2)
- sgl (sugarless)
- Uggt (UDP-glucose-glycoprotein glucosyltransferase)
- UGP (UDP-glucose pyrophosphorylase)
- Uxs (UDP-xylose synthase)

GO term: nucleotide-sugar metabolic process
The cellular chemical reactions and pathways involving nucleotide-sugars, any nucleotide-carbohydrate in which the distal phosphoric residue of a nucleoside 5'-diphosphate is in glycosidic linkage with a monosaccharide or monosaccharide derivative.
Identifier: GO:0009225
Synonyms: nucleotide-sugar metabolism
Parent terms: is a nucleoside phosphate metabolic process; is a carbohydrate derivative metabolic process
Child terms with annotated genes: UDP-alpha-D-glucose metabolic process (4); UDP-N-acetylglucosamine metabolic process (8); nucleotide-sugar biosynthetic process (23); UDP-N-acetylgalactosamine metabolic process (1); GDP-mannose metabolic process (7); UDP-D-xylose metabolic process (1); GDP-L-fucose metabolic process (3); CMP-N-acetylneuraminate metabolic process (3); UDP-glucuronate metabolic process (1); UDP-D-galactose metabolic process (3)
